# Oxygen desaturation on exertion

Organism: Homo sapiens
Source: Human Phenotype Ontology gene annotations

Oxygen saturation less than 95% on exertion or arterial partial pressure of oxygen falling by more than 1kPa.

Genes with this phenotype in their diseases (2):
- NKX2-1 (NK2 homeobox 1): brain-lung-thyroid syndrome (OMIM:610978, 5/6)
- SLC34A2 (solute carrier family 34 member 2): Pulmonary alveolar microlithiasis (ORPHA:60025, frequent)

Identifier: HP:0030874
Synonyms: O2 desaturation on exertion
Parent terms: is a Hypoxemia
